# metalloprotease

Organism: Homo sapiens
Source: Harmonizome dataset GeneRIF Biological Term Annotations
Set type: biological term
Association: gene-biological term associations from literature-supported statements describing functions of genes
Measurement: association by literature curation

Genes (54):
OPA1 TNC AFG3L1P MUC3A MMP9 ADAMTS10 ADAM33 ECE1 ADAMTS1 GHR NPPB HBEGF TGFB1 F8 FOS ADAMDEC1 KEL ZMPSTE24 CCN3 ADAM10 ADAM8 DEFB1 MUC5AC MIR191 IL18
LVRN MMP3 EGFR PRNP CAMP EGF ADAM17 CXCL8 TIMP3 TNF PSEN1 NOTCH2 NOTCH1 ADAMTS13 MMP7 MMP2 ADAM12 TP53 APP MMP23A CCBE1 ADAM9 SCNN1G MEP1B PSMD7
CXCR6 TFRC MUC2 VWF
